Gene set: rer1
Organism: Homo sapiens
Source: Harmonizome dataset GeneRIF Biological Term Annotations
Set type: biological term
Association: gene-biological term associations from literature-supported statements describing functions of genes
Measurement: association by literature curation
retention in endoplasmic reticulum sorting receptor 1. The protein encoded by this gene is a multi-pass membrane protein that is localized to the golgi apparatus. It is involved in the retention of endoplasmic reticulum (ER) membrane proteins in the ER and retrieval of ER membrane proteins from the early Golgi compartment to facilitate gamma-secretase complex assembly. [provided by RefSeq, Oct 2009] (NCBI Entrez Gene Database, 11079)

Genes (4):
APP, PSENEN, RER1, SYVN1
